Phenotype: abnormal excitatory postsynaptic current amplitude
Species: Mus musculus
Database: Mouse Genome Informatics, Mammalian Phenotype annotations of single-gene genotypes
Description: anomaly in the size (height or maximum displacement) or shape of the evoked excitatory postsynaptic current wave
Identifier: MP:0011267
Synonyms: abnormal excitatory post-synaptic current amplitude
Parent terms: is a abnormal excitatory postsynaptic currents
Child terms with annotated genes: biphasic excitatory postsynaptic current amplitude (1); increased excitatory postsynaptic current amplitude (17); decreased excitatory postsynaptic current amplitude (29)

Genes whose perturbation gives this phenotype (2):
- Shisa9 (shisa family member 9): Shisa9<tm1Mony>/Shisa9<tm1Mony> PMID:29343769
- Lrrk2 (leucine-rich repeat kinase 2): Lrrk2<tm1.1Dlbe>/Lrrk2<tm1.1Dlbe> PMID:27383589

Further genes annotated to more specific terms (44):
Cacna1a, Cacng2, Cadps, Camk4, Cbln1, Cbln1os, Clta, Cltb, Cplx1, Dgkg, Dlg3, Dner, Eif4ebp2, Gabrb3, Gpr88, Gprasp2, Gsg1l, Igsf11, Ip6k1, Lhx5as1, Lrrc4b, Lrrtm3, Madd, Mecp2, Nedd4,
Nlgn3, Pacsin1, Pclo, Prrt2, Rimbp2, Rps23rg1, S1pr2, Scamp5, Shank3, Slc17a6, Snap91, Sptbn2, Srr, Syn3, Syt1, Thrb, Tmem108, Trpc4, Zdhhc7
